# forebrain neuron differentiation

Organism: Homo sapiens
Source: miEAA, miRPathDB GO Biological process mature

microRNAs (2):
- hsa-miR-203a-3p
- hsa-miR-218-5p
